Organism: Sus scrofa
Source: Gene Ontology annotations
Aspect: biological process
Evidence codes: IBA biological aspect of ancestor; IEA electronic annotation

Genes annotated directly (3):
- AQP3 (aquaporin 3): involved in, IEA
- SLC14A1 (solute carrier family 14 member 1): involved in, IEA
- SLC14A2 (solute carrier family 14 member 2): involved in, IEA; IBA

GO term: urea transmembrane transport
The process in which urea, the water-soluble compound H2N-CO-NH2, is transported from one side of a membrane to the other by means of some agent such as a transporter or pore.
Identifier: GO:0071918
Synonyms: urea membrane transport
Parent terms: is a urea transport; is a transmembrane transport
